# double-strand break repair

Organism: Bos taurus
Source: Gene Ontology annotations
Aspect: biological process
Evidence codes: IBA biological aspect of ancestor; IEA electronic annotation; ISS sequence or structural similarity

The repair of double-strand breaks in DNA via homologous and nonhomologous mechanisms to reform a continuous DNA helix.

Genes annotated directly (15):
- ABRAXAS1 (abraxas 1, BRCA1 A complex subunit): involved in, ISS
- RAD50 (RAD50 double strand break repair protein): involved in, IEA; IBA
- HMGB1 (high mobility group box 1): involved in, ISS
- UIMC1 (ubiquitin interaction motif containing 1): involved in, IEA; IBA
- CNOT12 (CCR4-NOT transcription complex subunit 12): involved in, IBA; IEA
- MAD2L2 (mitotic arrest deficient 2 like 2): involved in, IEA; ISS
- CSNK2A1 (casein kinase 2 alpha 1): involved in, ISS; IBA
- CSNK2A2 (casein kinase 2 alpha 2): involved in, IEA; ISS
- BABAM2 (BRISC and BRCA1 A complex member 2): involved in, ISS; IBA
- DDX1 (DEAD-box helicase 1): involved in, ISS
- VCP (valosin containing protein): involved in, IEA; ISS
- TDP2 (tyrosyl-DNA phosphodiesterase 2): involved in, ISS; IBA; IEA
- PARP1 (poly(ADP-ribose) polymerase 1): involved in, ISS; IBA
- BRCC3 (BRCA1/BRCA2-containing complex subunit 3): involved in, ISS; IBA; IEA
- ATR (ATR serine/threonine kinase): involved in, IBA; IEA

Genes annotated directly: involved in, IEA (30):
- ACTR5 (actin related protein 5)
- BRCA1 (BRCA1 DNA repair associated)
- BRCA2 (BRCA2 DNA repair associated)
- CHEK2 (checkpoint kinase 2)
- DTX3L (deltex E3 ubiquitin ligase 3L)
- EME1 (essential meiotic structure-specific endonuclease 1)
- EME2 (essential meiotic structure-specific endonuclease subunit 2)
- ERCC1 (ERCC excision repair 1, endonuclease non-catalytic subunit)
- EXD2 (exonuclease 3'-5' domain containing 2)
- GGN (gametogenetin)
- HELLS (helicase, lymphoid specific)
- KAT5 (lysine acetyltransferase 5)
- LIG3 (DNA ligase 3)
- LIG4 (DNA ligase 4)
- MEIOC (meiosis specific with coiled-coil domain)
- MRE11 (MRE11 homolog, double strand break repair nuclease)
- MUS81 (MUS81 structure-specific endonuclease subunit)
- NBN (nibrin)
- NHEJ1 (non-homologous end joining factor 1)
- PARP9 (poly(ADP-ribose) polymerase family member 9)
- PLK1 (polo like kinase 1)
- POLQ (DNA polymerase theta)
- SETX (senataxin)
- SIRT6 (sirtuin 6)
- SMC6 (structural maintenance of chromosomes 6)
- SMCHD1 (structural maintenance of chromosomes flexible hinge domain containing 1)
- TDP1 (tyrosyl-DNA phosphodiesterase 1)
- WRN (WRN RecQ like helicase)
- XRCC4 (X-ray repair cross complementing 4)
- XRCC5 (X-ray repair cross complementing 5)

Genes annotated directly: involved in, IBA (11):
ACTR8 ATM HPF1 MPND MTA1 PARP2 POLN PRKDC REC8 RNF169 ZGRF1

Genes annotated directly: involved in, IEA; ISS; IBA (4):
- BABAM1 (BRISC and BRCA1 A complex member 1)
- RNF8 (ring finger protein 8)
- APLF (aprataxin and PNKP like factor)
- RNF168 (ring finger protein 168)

Further genes annotated to more specific terms (89):
A0A3Q1MFW6 A0A3Q1MGF7 ANKLE1 AP5S1 AP5Z1 ASTE1 AUNIP BLM BRIP1 BRME1 C10H14orf39 CDC45 CHD4 CYREN DMC1 DNA2 DNTT ERCC4 ERCC6 ERCC6L2 ERCC8 FANCD2 FBH1 FIGNL1 FIRRM
GEN1 GINS4 HELQ HMCES HSF2BP INIP INTS3 KDM2A MBTD1 MCM3 MCM5 MCM6 MCM7 MCM8 MCM9 MMS22L NABP1 NABP2 NIPBL NSMCE1 NSMCE2 NUCKS1 PALB2 PAXX PNKP
POLB POLL PPP4C PRPF19 RAD21 RAD51 RAD51AP1 RAD51B RAD51C RAD51D RAD52 RAD54L RBBP8 RECQL5 REV3L RFWD3 RHNO1 RMI1 RNF138 SAMHD1 SEM1 SFR1 SLX1A SLX4 SMARCAD1
SWI5 SWSAP1 TONSL TOP3A TP53BP1 WDR48 XRCC1 XRCC2 XRCC3 XRCC6 YY1 ZCWPW1 ZFYVE26 ZMYND8

Identifier: GO:0006302
Parent terms: is a DNA repair
Child terms with annotated genes: double-strand break repair via homologous recombination (73); DNA double-strand break processing (12); double-strand break repair via nonhomologous end joining (31); double-strand break repair via single-strand annealing (5); double-strand break repair involved in meiotic recombination (10)
